Organism: Homo sapiens
Source: ChEA3 tissue library, muscle
Content: genes co-expressed with the factor in samples of this tissue

Co-expressed genes (300):
KTI12, NIFK, MED8, ARPC3, FAM86EP, MED27, CLP1, BBS12, C3orf38, PLRG1, APTX, YAE1, MFAP1, TMCO1, UBE2L3, C14orf119, PWP1, FAM86C1P, BUD31, FAM32A, JKAMP, ANKRA2, TXNDC9, PAQR7, PDZD11,
CDC123, TTC9C, ATG3, ZNF816, TMEM50A, SEC22B, DERL2, COX7A2L, TMEM128, SSB, SNRPB2, CTTNBP2NL, CHMP5, ZNF625-ZNF20, NCBP2, SMIM15, SRP54, ZNF222, ABRACL, NBDY, SDF2, PDCL, NUDT5, LSM1, JRKL,
MSL3B, OSTF1, SELENOF, BBOF1, ZNF404, RPP40, EIF6, ZCCHC17, EIF3M, TAF1A, IFT52, RARS2, TCEAL9, TASP1, ARFGAP3, SNW1, ANKRD49, ARL13B, CENPS, ZUP1, SLC25A14, MGAT2, OSTC, ACTL6A, CDK7,
NAT1, TMEM267, DCAF13, NIP7, WHR1, TAF9, TMEM87A, IFT70B, TOM1L1, GEMIN8, MAGOHB, RBMX2, TMEM208, RNASEH1, SLC50A1, COMMD2, MED19, MINPP1, RABIF, IFT43, NOB1, POC5, TMA16, DDX50, FRG1CP,
TAF12, UTP3, UNC50, PTMAP5, RAE1, POLR3C, RAP1GDS1, GTF2B, BBS7, DDX47, ALG5, SRP72, HSF2BP, TAX1BP1, RIOK1, POLR2H, TVP23B, PDCD10, ARL3, SSR2, ORC5, DUSP12, RNF113A, SRI, TXNDC12,
PDCD6, CH17-13I23.3, DAD1, TYW3, CNIH1, MYL12B, CASP6, FAF2, TCTN3, LEO1, ATP6V0E1, OSCP1, SDAD1, NBEAP3, TIGAR, RPL17, BRD3OS, C5orf15, TM2D2, TAF1B, C5orf34, DYNLL1, STAM, DGUOK, ASTE1,
TCEAL8, EEF2KMT, SUMO2, CD58, UTP14A, MBIP, XRN2, CHMP4A, ADSS2, PYM1, SEC23B, MPHOSPH6, CASP3, DUSP14, SNX6, OBI1, SLC66A1LP, NRBF2, MRPL17, MPHOSPH10, TXN, RAB9A, RP4-756H11.5, PSMA5, SF3B6,
CFAP20, ANXA5, RAB11A, PAPSS1, TBPL1, AMMECR1L, ORMDL2, PRR13, VCF1, CCDC59, ANG, ZNF670, PMM2, L3HYPDH, CEP15, ALG8, CETN2, RAB18, UBLCP1, RP11-89K11.1, POP1, FKBPL, S100A6, INTS12, ATG12,
GOLT1B, CFAP96, UFC1, DYNC1I2, ERH, CFAP300, EXTL2, IFT25, MDP1, SEC13, CSNK1G1, GMPR2, PSMG2, ZNF830, EOLA2, YPEL5, DYNLT3, SNX7, TMEM256, BCL10, LDAH, GTF2E2, LTA4H, VPS4B, PIGBOS1,
COMMD8, MED31, TMEM35B, TOR1A, C8orf48, GPX8, RNF181, RAN, TMEM243, DPY30, NANP, MCTS1, ZNF223, DYNLT2B, ARFIP1, RNASE4, NUP37, COQ10B, POLR2G, GPN1, AP3S1, PABPC5, TGDS, SEC62, GSKIP,
ZNF57, POLR3F, SEC61B, ZDHHC6, OAT, HAUS1, TXNDC17, POLR1C, TMF1, CISD2, DENND10, DNAJC8, TARS1, PSMA1, BZW1P2, RAB1A, GALNT7, SKIC8, ZC3H15, DUSP11, FAM187A, NOL7, REXO2, DPH5, THUMPD3,
PRELID3B, SPTLC1, LTV1, ERGIC3, HSBP1, API5, EXOSC9, SNAPC1, PSMD10, NME2, BTN2A2, RDH11, TEX30, FRG1, FADD, COPB2, MEA1, POLR1H, TBCA, ZCCHC7, STT3A, FKBP11, RPL13A, MYG1, CYB561D2

Transcription factor: ZSCAN32 (zinc finger and SCAN domain containing 32)
